PD241579
Homo sapiens, Probes & Drugs

Targets (6):
- PDE4D (phosphodiesterase 4D): biochemical pActivity 4.44
- ADORA1 (adenosine A1 receptor): biochemical pActivity 4.92
- PDE4A (phosphodiesterase 4A): biochemical pActivity 4.44
- ADORA2A (adenosine A2a receptor): biochemical pActivity 4.86
- PDE4C (phosphodiesterase 4C): biochemical pActivity 4.44
- PDE4B (phosphodiesterase 4B): biochemical pActivity 4.44
